Gene list: Heparan sulfate
Species: Homo sapiens
Database: Harmonizome dataset HMDB Metabolites of Enzymes
Description: A linear polysaccharide in which the backbone consists of a variably sulfated repeating disaccharide unit. (Chemical Entities of Biological Interest Ontology, CHEBI_28815)
Link: http://www.hmdb.ca/metabolites/HMDB00693
Set type: metabolite
Association: protein-metabolite associations by manual literature curation
Measurement: association by literature curation

Genes (13):
- B3GALT6 (beta-1,3-galactosyltransferase 6)
- B3GAT3 (beta-1,3-glucuronyltransferase 3)
- HSPG2 (heparan sulfate proteoglycan 2)
- IDS (iduronate 2-sulfatase)
- SDC1 (syndecan 1)
- SDC2 (syndecan 2)
- SDC4 (syndecan 4)
- UGT1A1 (UDP glucuronosyltransferase family 1 member A1)
- UGT1A4 (UDP glucuronosyltransferase family 1 member A4)
- UGT1A6 (UDP glucuronosyltransferase family 1 member A6)
- UGT1A9 (UDP glucuronosyltransferase family 1 member A9)
- UGT2B4 (UDP glucuronosyltransferase family 2 member B4)
- UGT2B7 (UDP glucuronosyltransferase family 2 member B7)
